# progerin

Organism: Homo sapiens
Source: Harmonizome dataset GeneRIF Biological Term Annotations
Set type: biological term
Association: gene-biological term associations from literature-supported statements describing functions of genes
Measurement: association by literature curation

Genes (10):
- BANF1 (barrier to autointegration nuclear assembly factor 1)
- CDKN2A (cyclin dependent kinase inhibitor 2A)
- LAMA1 (laminin subunit alpha 1)
- LMNA (lamin A/C)
- MIR9-1 (microRNA 9-1)
- RAN (RAN, member RAS oncogene family)
- SUN1 (Sad1 and UNC84 domain containing 1)
- TP53 (tumor protein p53)
- UBA7 (ubiquitin like modifier activating enzyme 7)
- VHL (von Hippel-Lindau tumor suppressor)
